Classical antibody-mediated complement activation
Homo sapiens, miEAA, miRPathDB Reactome mature

microRNAs (1):
hsa-miR-335-5p
